Organism: Homo sapiens
Source: Enrichr library Rare Diseases GeneRIF ARCHS4 Predictions
Set type: genes associated with a disease
Resource: https://www.ncbi.nlm.nih.gov/gene/about-generif

Genes (200):
CLUH, POLE, KIF20A, SMG5, CCNA2, KIF11, PFAS, UPF1, ATAD2, SMC4, PPP5C, SMC1A, BUB1B, SYNCRIP, PHRF1, DCAF15, SF3B3, ARHGAP11A, PTBP1, ALYREF, RRM2, MTA2, CDC20, EIF4G1, NCAPH,
INCENP, KPNB1, LMNB1, KIF22, SMARCD2, THOP1, SENP3, HNRNPF, NOP9, ANAPC1, NCAPD2, NOP14, SLC1A5, HCFC1, NONO, TACC3, HEATR1, RNF40, TUBB4B, BLTP2, PARP1, FANCI, NEMP1, RRP1B, HNRNPU,
TPX2, CARM1, NOC2L, NUP98, CCT7, MKI67, POLD1, TOPBP1, AHCY, CNOT1, MCM4, NCAPD3, LRPPRC, PSMD3, NSUN2, PA2G4, HNRNPM, NUP153, PAICS, U2AF2, HNRNPAB, NCAPG, EIF5A, CHD4, RCC1,
KDM5C, IPO7, FEN1, MCM7, NAA50, TRIM28, VARS1, HUWE1, EIF3A, PRKDC, PKMYT1, POLA1, RCC2, DHX9, JPT2, HIRA, KHSRP, HASPIN, GEMIN4, ILF3, NUP205, IPO4, SMPD4, SERBP1, TCF19,
LRRC59, KIF4A, MTHFD1, RFWD3, TCOF1, IQGAP3, KIF2C, YBX1, MCM5, E2F1, CCAR2, CCT3, CKAP5, SHMT2, SSRP1, TRRAP, NUP188, CDCA5, DHX37, HNRNPUL1, KIFC1, NCAPG2, TFDP1, EEF2, PHF19,
PES1, DDX21, HNRNPL, MYBBP1A, CHAF1A, PRPF19, NDC1, CHERP, LIG1, WDR5, CDC25A, TICRR, TMPO, CSE1L, NOLC1, RANGAP1, LONP1, PPP6R1, FOXM1, MCM2, PRRC2A, HDGF, GTF3C1, SNRNP200, UBTF,
PPM1G, XPO1, CAD, PRC1, ICMT, NACC1, CMTR1, DDX11, RACGAP1, TCF3, SRRT, EIF3C, MYBL2, ESPL1, SRSF1, PABPC4, DAZAP1, ETF1, XPOT, ATAD3A, LARP1, LMNB2, STIP1, ACIN1, EIF3B,
SPAG5, IPO5, GANAB, CCNF, TKT, RAVER1, GCN1, CDC6, HSPA9, DDB1, KIF23, RAD23B, CCT5, HSPD1, MCM3, PDCD11, TAF15, TSR1, TRAP1, DDX54, SLC4A2, NUP210, EXO1, GATAD2A, PRPF8

Gene set: Werner's syndrome
